Organism: Homo sapiens
Source: miEAA, miRPathDB GO Molecular function mature

microRNAs (5):
hsa-miR-3115, hsa-miR-3606-3p, hsa-miR-505-3p, hsa-miR-513a-3p, hsa-miR-513c-3p

microRNA set: RNA stem-loop binding
